# NONHSAG031260

Organism: Homo sapiens
Source: miEAA, NPInter mature

microRNAs (2):
hsa-miR-218-1-3p, hsa-miR-520f-3p
